Organism: Rattus norvegicus
Source: Rat Genome Database disease ontology annotations
Evidence codes: ISO sequence orthology

Genes annotated directly (1):
- Lman2l (lectin, mannose-binding 2-like): ISO from OMIM; ISO from ClinVar PMID:25741868

Disease: autosomal recessive intellectual developmental disorder 52
An autosomal recessive intellectual developmental disorder that has material basis in homozygous mutation in the LMAN2L gene on chromosome 2q11.
Identifier: DOID:0081215
Synonyms: intellectual disability, autosomal recessive 52; mental retardation, autosomal recessive 52; MRT52
Parent terms: is a autosomal recessive intellectual developmental disorder
